Organism: Homo sapiens
Source: Harmonizome dataset Sanger Dependency Map Cancer Cell Line Proteomics
Set type: cell line
Association: gene-cell line associations by differential expression of genes across cell lines
Measurement: protein expression by mass spectrometry

Higher abundance (100):
- GMIP (GEM interacting protein)
- KLHL40 (kelch like family member 40)
- KPNA6 (karyopherin subunit alpha 6)
- ME1 (malic enzyme 1)
- FLNC (filamin C)
- SARDH (sarcosine dehydrogenase)
- SMTN (smoothelin)
- TMEM98 (transmembrane protein 98)
- AMPD2 (adenosine monophosphate deaminase 2)
- URB1 (URB1 ribosome biogenesis factor)
- RAB3GAP1 (RAB3 GTPase activating protein catalytic subunit 1)
- RPL35A (ribosomal protein L35a)
- YKT6 (YKT6 vesicular SNARE protein)
- UNG (uracil DNA glycosylase)
- FLII (FLII actin remodeling protein)
- TXLNA (taxilin alpha)
- BARD1 (BRCA1 associated RING domain 1)
- INTS4 (integrator complex subunit 4)
- ANKZF1 (ankyrin repeat and zinc finger peptidyl tRNA hydrolase 1)
- NCOR2 (nuclear receptor corepressor 2)
- NUFIP2 (nuclear FMR1 interacting protein 2)
- SH3BGRL3 (SH3 domain binding glutamate rich protein like 3)
- CCNT1 (cyclin T1)
- CTNNBIP1 (catenin beta interacting protein 1)
- CTR9 (CTR9 component of Paf1/RNA polymerase II complex)
- HIRIP3 (HIRA interacting protein 3)
- ERVK-5 (endogenous retrovirus group K member 5)
- MAP7D1 (MAP7 domain containing 1)
- CNN3 (calponin 3)
- PGM5 (phosphoglucomutase 5)
- PURB (purine rich element binding protein B)
- KMT2D (lysine methyltransferase 2D)
- LUZP1 (leucine zipper protein 1)
- MAGI1 (membrane associated guanylate kinase, WW and PDZ domain containing 1)
- P4HA2 (prolyl 4-hydroxylase subunit alpha 2)
- NYAP1 (neuronal tyrosine phosphorylated phosphoinositide-3-kinase adaptor 1)
- EEF2K (eukaryotic elongation factor 2 kinase)
- AFG2A (AAA ATPase AFG2A)
- PLOD1 (procollagen-lysine,2-oxoglutarate 5-dioxygenase 1)
- CA9 (carbonic anhydrase 9)
- C5orf24 (chromosome 5 open reading frame 24)
- PLCG2 (phospholipase C gamma 2)
- ASXL3 (ASXL transcriptional regulator 3)
- CNOT11 (CCR4-NOT transcription complex subunit 11)
- UQCC1 (ubiquinol-cytochrome c reductase complex assembly factor 1)
- ATG9A (autophagy related 9A)
- KNOP1 (lysine rich nucleolar protein 1)
- IGF2R (insulin like growth factor 2 receptor)
- RPL26 (ribosomal protein L26)
- LYPLA2 (lysophospholipase 2)
- ANLN (anillin, actin binding protein)
- P4HA1 (prolyl 4-hydroxylase subunit alpha 1)
- NME7 (NME/NM23 family member 7)
- UBIAD1 (UbiA prenyltransferase domain containing 1)
- SEMA7A (semaphorin 7A (JohnMiltonHagen blood group))
- OXR1 (oxidation resistance 1)
- ACTA2 (actin alpha 2, smooth muscle)
- MVB12A (multivesicular body subunit 12A)
- KLHL7 (kelch like family member 7)
- RPL13A (ribosomal protein L13a)
- AK4 (adenylate kinase 4)
- THOC5 (THO complex subunit 5)
- HSBP1 (heat shock factor binding protein 1)
- FHOD1 (formin homology 2 domain containing 1)
- UBA52 (ubiquitin A-52 residue ribosomal protein fusion product 1)
- DST (dystonin)
- SRCIN1 (SRC kinase signaling inhibitor 1)
- SDE2 (spliceosome associated SDE2)
- RPS23 (ribosomal protein S23)
- IREB2 (iron responsive element binding protein 2)
- AMMECR1 (AMMECR nuclear protein 1)
- AMPH (amphiphysin)
- ITGA5 (integrin subunit alpha 5)
- FBXL20 (F-box and leucine rich repeat protein 20)
- AFG2B (AAA ATPase AFG2B)
- ALDOC (aldolase, fructose-bisphosphate C)
- PALLD (palladin, cytoskeletal associated protein)
- PSMB5 (proteasome 20S subunit beta 5)
- AHSA1 (activator of HSP90 ATPase activity 1)
- HSPA4L (heat shock protein family A (Hsp70) member 4 like)
- RPS15 (ribosomal protein S15)
- RAB11FIP5 (RAB11 family interacting protein 5)
- DHX36 (DEAH-box helicase 36)
- POLR2G (RNA polymerase II subunit G)
- TXNDC12 (thioredoxin domain containing 12)
- TWF1 (twinfilin actin binding protein 1)
- LOXL1 (lysyl oxidase like 1)
- ABCE1 (ATP binding cassette subfamily E member 1)
- RNF25 (ring finger protein 25)
- PPP1CB (protein phosphatase 1 catalytic subunit beta)
- MORF4L1 (mortality factor 4 like 1)
- HK2 (hexokinase 2)
- LRIF1 (ligand dependent nuclear receptor interacting factor 1)
- TRIP12 (thyroid hormone receptor interactor 12)
- ARPC1A (actin related protein 2/3 complex subunit 1A)
- EIF3D (eukaryotic translation initiation factor 3 subunit D)
- C19orf53 (chromosome 19 open reading frame 53)
- PLOD2 (procollagen-lysine,2-oxoglutarate 5-dioxygenase 2)
- NCKAP1 (NCK associated protein 1)
- SRCAP (Snf2 related CREBBP activator protein)

Lower abundance (99):
- ABCC4 (ATP binding cassette subfamily C member 4 (PEL blood group))
- ACSF2 (acyl-CoA synthetase family member 2)
- ADGRG2 (adhesion G protein-coupled receptor G2)
- AMOT (angiomotin)
- APLP2 (amyloid beta precursor like protein 2)
- ARL6IP4 (ARF like GTPase 6 interacting protein 4)
- BANF1 (barrier to autointegration nuclear assembly factor 1)
- BCLAF1 (BCL2 associated transcription factor 1)
- BRD1 (bromodomain containing 1)
- C17orf75 (chromosome 17 open reading frame 75)
- CA1 (carbonic anhydrase 1)
- CCDC121 (coiled-coil domain containing 121)
- CDCP1 (CUB domain containing protein 1)
- CENPC (centromere protein C)
- CENPU (centromere protein U)
- CETN3 (centrin 3)
- CLMN (calmin)
- CLN5 (CLN5 lysosomal BMP synthase)
- COA6 (cytochrome c oxidase assembly factor 6)
- COX5B (cytochrome c oxidase subunit 5B)
- COX6A1 (cytochrome c oxidase subunit 6A1)
- COX6C (cytochrome c oxidase subunit 6C)
- COX7A2 (cytochrome c oxidase subunit 7A2)
- COX7C (cytochrome c oxidase subunit 7C)
- CROT (carnitine O-octanoyltransferase)
- DDX60 (DExD/H-box helicase 60)
- DERL2 (derlin 2)
- ECI1 (enoyl-CoA delta isomerase 1)
- FCHO1 (FCH and mu domain containing endocytic adaptor 1)
- FH (fumarate hydratase)
- GGPS1 (geranylgeranyl diphosphate synthase 1)
- GLYR1 (glyoxylate reductase 1 homolog)
- GRIPAP1 (GRIP1 associated protein 1)
- GTPBP3 (GTP binding protein 3, mitochondrial)
- GXYLT1 (glucoside xylosyltransferase 1)
- HADH (hydroxyacyl-CoA dehydrogenase)
- HELZ2 (helicase with zinc finger 2)
- HFE (homeostatic iron regulator)
- HMGCS1 (3-hydroxy-3-methylglutaryl-CoA synthase 1)
- HMGN1 (high mobility group nucleosome binding domain 1)
- HTT (huntingtin)
- IGHD (immunoglobulin heavy constant delta)
- INTS2 (integrator complex subunit 2)
- IRF4 (interferon regulatory factor 4)
- IRS4 (insulin receptor substrate 4)
- KIF5C (kinesin family member 5C)
- KMT2C (lysine methyltransferase 2C)
- LARP1B (La ribonucleoprotein 1B)
- LOC105374084
- MAGI3 (membrane associated guanylate kinase, WW and PDZ domain containing 3)
- MIPEP (mitochondrial intermediate peptidase)
- MMP3 (matrix metallopeptidase 3)
- MORC3 (MORC family CW-type zinc finger 3)
- MRPL48 (mitochondrial ribosomal protein L48)
- MRPL54 (mitochondrial ribosomal protein L54)
- MRPS35 (mitochondrial ribosomal protein S35)
- MSL1 (MSL complex subunit 1)
- MYCBP2 (MYC binding protein 2)
- NDUFAB1 (NADH:ubiquinone oxidoreductase subunit AB1)
- NDUFB5 (NADH:ubiquinone oxidoreductase subunit B5)
- NDUFB7 (NADH:ubiquinone oxidoreductase subunit B7)
- NDUFS4 (NADH:ubiquinone oxidoreductase subunit S4)
- NDUFV2 (NADH:ubiquinone oxidoreductase core subunit V2)
- NEFH (neurofilament heavy chain)
- NSMCE2 (NSE2 SUMO ligase component of SMC5/6 complex)
- OAT (ornithine aminotransferase)
- OR4K3 (olfactory receptor family 4 subfamily K member 3 (gene/pseudogene))
- OR52N2 (olfactory receptor family 52 subfamily N member 2)
- OS9 (OS9 endoplasmic reticulum lectin)
- PALS1 (protein associated with LIN7 1, MAGUK p55 family member)
- PDCD4 (programmed cell death 4)
- PKP3 (plakophilin 3)
- PLS1 (plastin 1)
- PNKD (PNKD metallo-beta-lactamase domain containing)
- POLE (DNA polymerase epsilon, catalytic subunit)
- PPA2 (inorganic pyrophosphatase 2)
- PPL (periplakin)
- PPP1R21 (protein phosphatase 1 regulatory subunit 21)
- PPP2R5A (protein phosphatase 2 regulatory subunit B'alpha)
- PRP4K (pre-mRNA processing factor kinase PRP4K)
- QRICH1 (glutamine rich 1)
- RAB43 (RAB43, member RAS oncogene family)
- SEPHS2 (selenophosphate synthetase 2)
- SETD3 (SET domain containing 3, actin N3(tau)-histidine methyltransferase)
- SF3B4 (splicing factor 3b subunit 4)
- SLC1A4 (solute carrier family 1 member 4)
- SMARCAD1 (SNF2 related chromatin remodeling ATPase with DExD box 1)
- SNX15 (sorting nexin 15)
- STK3 (serine/threonine kinase 3)
- SYNGR1 (synaptogyrin 1)
- SYNGR2 (synaptogyrin 2)
- SYT11 (synaptotagmin 11)
- TADA3 (transcriptional adaptor 3)
- TOMM6 (translocase of outer mitochondrial membrane 6)
- TTTY16 (testis expressed transcript, Y-linked 16)
- UBASH3B (ubiquitin associated and SH3 domain containing B)
- UQCRB (ubiquinol-cytochrome c reductase binding protein)
- USF2 (upstream transcription factor 2, c-fos interacting)
- VEZF1 (vascular endothelial zinc finger 1)

Gene set: MOG-G-UVW
cell line derived from Glioma Tumour (Cell Model Passports, SIDM00504)
Link: https://cellmodelpassports.sanger.ac.uk/passports/SIDM00504
